# T68-Liver Male 8W

Organism: Rattus norvegicus
Source: Enrichr library MoTrPAC 2023
Set type: genes responding to endurance training in rat tissues
Resource: https://motrpac-data.org/

Up-regulated or higher (36):
Lss, AABR07035479.1, mt-Nd3, AC110709.1, Il17rb, Tm7sf2, Mboat7, mt-Atp6, LOC108348081, Slc6a8, Fdps, Slc20a1, Reep5, Lig1, mt-Nd5, Ugp2, AABR07064503.1, Map4k2, Epha3, mt-Nd6, Reep6, Ugt2a3, C4a, Clip3, Hdac6,
Hmox1, mt-Nd1, Pak2, C4b, Eno2, Dpp7, Casp6, AABR07006049.2, AC141220.4, Acsf2, AABR07067882.1

Down-regulated or lower (26):
AABR07011057.2 AABR07032202.1 AABR07046657.1 Ahsa1 Aldh18a1 Apoa1 C14h1orf146 Ca14 Ccl5 Cpa1 Crot Cyp4a2 Fkbp4 Haus1 Hsp90ab1 Hsph1 Inhbc Kif21a Ldha LOC108348130 Mast4 Pkdcc Sdc1 Stip1 Tm4sf4
Ttr
